Organism: Homo sapiens
Source: Enrichr library Reactome 2022
Set type: genes taking part in a curated pathway
Resource: https://reactome.org/download-data

Genes (23):
ADA ADK AMPD1 AMPD2 AMPD3 APRT CDA DCK DGUOK GMPR GMPR2 HPRT1 MAPDA PPY PUDP SCO2 TK1 TK2 UCK1 UCK2 UCKL1 UPP1 UPP2

Gene list: Nucleotide Salvage R-HSA-8956321
